245 min post first-cleavage Ce
Caenorhabditis elegans, WormBase development annotations

The time period encompassing the 245th minute post first cleavage at 20 Centigrade with respect to Sulston's lineage tree.

Identifier: WBls:0000356
Parent terms: is a occurrent; is a C. elegans life stage occurring during gastrulation; part of gastrulating embryo Ce

Genes expressed at this stage: WBPaper00040986 (97):
- eef-1A.1 (Elongation factor 1-alpha)
- sma-9 (Transcription factor sma-9)
- pax-3 (Paired box protein 3 homolog)
- elt-1 (GATA-type domain-containing protein;Transcription factor elt-1)
- lin-1 (ETS domain-containing protein)
- egl-5 (Homeobox protein egl-5)
- tps-2 (Alpha,alpha-trehalose-phosphate synthase;Trehalose-6-phosphate phosphatase C-terminal domain-containing protein)
- dsl-1 (Delta-like protein dsl-1)
- ceh-6 (Homeobox protein ceh-6)
- cdc-5L (Cell division cycle 5-like protein)
- nhr-68 (NR LBD domain-containing protein;Nuclear hormone receptor family member nhr-68)
- rbm-26 (C3H1-type domain-containing protein;RRM domain-containing protein)
- elt-6 (Transcription factor elt-6)
- egl-27 (Egg-laying defective protein 27;GATA-type domain-containing protein)
- nhr-69 (Nuclear hormone receptor family member nhr-69)
- lgmn-1 (legumain)
- nob-1 (Homeobox protein nob-1)
- nhr-67 (Nuclear hormone receptor family member nhr-67)
- mnm-2 (Zinc finger protein mnm-2)
- pal-1 (Homeobox protein pal-1)
- B0310.2 (C2H2-type domain-containing protein;Putative zinc finger protein B0310.2)
- tbx-8 (T-box transcription factor tbx-8)
- dpy-31 (Zinc metalloproteinase dpy-31)
- zip-8 (bZIP transcription factor 8)
- lin-13 (Zinc finger protein lin-13)
- ges-1 (Gut esterase 1)
- die-1 (C2H2-type domain-containing protein)
- R144.3 (C2H2-type domain-containing protein)
- ceh-21 (Homeobox protein ceh-21)
- mel-28 (Protein mel-28)
- pros-1 (Homeobox protein prospero homolog 1)
- hlh-1 (Myoblast determination protein 1 homolog)
- myrf-2 (Myelin regulatory factor homolog 2, N-terminal)
- nhr-171 (Nuclear receptor domain-containing protein)
- sdz-28 (BTB domain-containing protein)
- lin-39 (Homeobox protein lin-39)
- ceh-36 (Homeobox protein ceh-36)
- mir-57 (ncRNA)
- mep-1 (MOG interacting and ectopic P-granules protein 1)
- vab-7 (Homeobox protein vab-7)
- glp-1 (glp-1/Notch intracellular domain)
- T22C8.3 (C2H2-type domain-containing protein)
- lir-2 (C2H2-type domain-containing protein)
- mab-5 (Homeobox protein mab-5)
- cnd-1 (Neurogenic differentiation factor 1)
- lin-11 (Protein lin-11)
- isw-1 (Chromatin-remodeling complex ATPase chain isw-1)
- pha-4 (Defective pharyngeal development protein 4)
- hmg-1.2 (High mobility group protein 1.2)
- ceh-16 (Homeobox protein engrailed-like ceh-16)
- rad-54.L2 (Helicase ARIP4;Helicase ATP-binding domain-containing protein)
- lsy-27 (Zinc finger protein lsy-27)
- tbx-9 (T-box transcription factor tbx-9)
- attf-2 (AT hook Transcription Factor family)
- attf-4 (AT hook-containing protein attf-4)
- F16B12.6 (DUF7747 domain-containing protein)
- nfyb-1 (Nuclear transcription factor Y subunit nfyb-1)
- alr-1 (Homeobox ARX homolog alr-1)
- eor-1 (C2H2-type domain-containing protein;Zinc finger protein)
- hlh-16 (BHLH domain-containing protein)
- pbrm-1 (Bromo domain-containing protein;HMG box domain-containing protein)
- sdz-38 (C2H2-type domain-containing protein)
- F21D5.9 (C2H2-type domain-containing protein)
- swsn-7 (ARID domain-containing protein;SWI/SNF chromatin remodeling complex subunit swsn-7)
- tbx-35 (T-box transcription factor tbx-35)
- cep-1 (Transcription factor cep-1)
- nhr-79 (Nuclear hormone receptor family member nhr-79;Nuclear receptor domain-containing protein)
- tbx-11 (Putative T-box protein 11)
- fkh-4 (Forkhead box protein fkh-4)
- madf-10 (MADF domain-containing protein)
- ceh-43 (Homeobox domain-containing protein;Homeobox protein ceh-43)
- zip-9 (BZIP domain-containing protein)
- lin-26 (Transcription factor lin-26)
- nhr-2 (Nuclear hormone receptor family member nhr-2)
- C25D7.10 (TPT domain-containing protein)
- unc-130 (Forkhead box protein unc-130)
- nhr-25 (Nuclear hormone receptor family member nhr-25)
- hlh-3 (Helix-loop-helix protein 3)
- nhr-49 (NR LBD domain-containing protein;Nuclear hormone receptor family member nhr-49)
- dpl-1 (Transcription factor dpl-1)
- hlh-26 (Helix-loop-helix protein 26)
- ceh-41 (Homeobox domain-containing protein)
- pgp-2 (ABC-type xenobiotic transporter)
- ama-1 (DNA-directed RNA polymerase II subunit RPB1)
- sup-37 (C2H2-type domain-containing protein)
- tlp-1 (Zinc finger protein tlp-1)
- saeg-2 (Suppressor of activated egl-4 protein 2)
- nhr-23 (Nuclear hormone receptor family member nhr-23)
- hnd-1 (Hand transcription factor 1)
- moe-3 (CCCH-type zinc finger protein moe-3)
- ceh-32 (Homeobox protein ceh-32)
- C50F7.5 (Basic proline-rich protein)
- lin-32 (Protein lin-32)
- gadr-1 (pseudo)
- elt-2 (Transcription factor elt-2)
- pgp-3 (Multidrug resistance protein pgp-3)
- dhhc-10 (Palmitoyltransferase)
